# congenital disorder of glycosylation Ix

Organism: Xenopus laevis
Source: Alliance of Genome Resources disease annotations
Evidence codes: IEA electronic annotation

A congenital disorder of glycosylation I that is characterized by intrauterine growth retardation, microcephaly, failure to thrive, developmental delay, intellectual disability, hypotonia, seizures, optic nerve atrophy and respiratory difficulties and has material basis in homozygous mutation in the STT3B gene on chromosome 3p23.

Associated genes (2):
- stt3b.S (STT3B, catalytic subunit of the oligosaccharyltransferase complex S homeolog): implicated via orthology, IEA based on STT3B (Hsa)
- stt3b.L (STT3B, catalytic subunit of the oligosaccharyltransferase complex L homeolog): implicated via orthology, IEA based on STT3B (Hsa)

Identifier: DOID:0080573
Synonyms: CDG1X; CDG Ix; CDGIx; congenital disorder of glycosylation 1x; congenital disorder of glycosylation type 1X; congenital disorder of glycosylation, type Ix
Parent terms: is a congenital disorder of glycosylation type I; is a autosomal recessive disease; is a thrombocytopenia
